Gene group: N-Ank proteins
Species: Homo sapiens
Database: HGNC gene groups
Description: N-Ank proteins are characterised by an N-Ank module (N-terminal amphipathic helix followed by ankyrin repeats) and coiled-coil domains. Despite the low sequence conservation between different N-Ank superfamily members, several have been shown to be share the ability to bind and shape membranes. The amphipathic helix is required for membrane binding while the ankyrin repeats sense membrane curverture. Coiled-coil domains allow for self-assembly. References: PMID:31548610.
Identifier: HGNC group 3601
Parent terms: subgroup of Ankyrin repeat domain containing (ANKRD)

Members (16):
- ANKRD30B (ankyrin repeat domain 30B)
- ANKRD35 (ankyrin repeat domain 35)
- ANKRD20A2P (ankyrin repeat domain 20 family member A2, pseudogene)
- ANKRD62 (ankyrin repeat domain 62)
- ANKRD18A (ankyrin repeat domain 18A)
- ANKRD7 (ankyrin repeat domain 7)
- ANKRD36 (ankyrin repeat domain 36)
- RAI14 (retinoic acid induced 14)
- ANKRD20A4P (ankyrin repeat domain 20 family member A4, pseudogene)
- ANKRD20A1 (ankyrin repeat domain 20 family member A1)
- ANKRD26 (ankyrin repeat domain 26)
- ANKRD30A (ankyrin repeat domain 30A)
- ANKRD18B (ankyrin repeat domain 18B)
- ANKRD24 (ankyrin repeat domain 24)
- UACA (uveal autoantigen with coiled-coil domains and ankyrin repeats)
- ANKRD20A3P (ankyrin repeat domain 20 family member A3, pseudogene)
